sodium ion transmembrane transport
Aspergillus nidulans FGSC A4, Gene Ontology annotations

A process in which a sodium ion is transported from one side of a membrane to the other by means of some agent such as a transporter or pore.

Identifier: GO:0035725
Synonyms: sodium ion membrane transport
Parent terms: is a sodium ion transport; is a monoatomic cation transmembrane transport
Child terms with annotated genes: sodium ion export across plasma membrane (5)
Aspect: biological process
Evidence codes: IBA biological aspect of ancestor; IEA electronic annotation

Genes annotated directly (1):
- ANIA_08966 (sodium:neurotransmitter symporter family protein): involved in, IBA

Genes annotated directly: involved in, IEA (8):
- ANIA_03781 (uncharacterized protein)
- ANIA_01628 (Na(+)-exporting P-type ATPase enaB)
- ANIA_06642 (Na(+)-exporting P-type ATPase enaA)
- ANIA_08956 (uncharacterized protein)
- ANIA_10343 (inorganic phosphate transporter)
- ANIA_11011 (inorganic phosphate transporter)
- ANIA_10982 (putative potassium/sodium P-type ATPase)
- ANIA_02288 (bifunctional K:H/Na:H antiporter NHX1)

Further genes annotated to more specific terms (5):
- ANIA_05035 (uncharacterized protein)
- ANIA_05187 (putative Na/H antiporter)
- ANIA_04131 (uncharacterized protein)
- ANIA_01920 (putative plasma membrane antiporter)
- ANIA_07250 (protein nha1)
